Set: ST3GAL5-AS1
Species: Homo sapiens
Database: Enrichr library lncHUB lncRNA Co-Expression
Set type: genes whose expression correlates most with the named gene across public RNA-seq samples
Resource: https://amp.pharm.mssm.edu/lnchub/

Genes (100):
STX12, LCN12, NOD1, MBIP, EPHA4, SLC25A29, ZNF486, GABRB2, VSTM4, RXRG, SPRING1, DOCK9, DRC11, PAX8, ST6GAL2, ZBTB4, FRMD3, SLC4A5, SLC17A5, DOCK3, RNF146, C22orf39, DTX4, FSCN2, CTSB,
INPP5K, RAB27A, MXRA7, LCA5, DAPK2, RAPGEF3, NKX2-1, RTL4, CRYGN, KCNJ16, S100A13, SHE, ENTPD1, CTNNAL1, TCTN3, PDE5A, RGL3, WDR86, GOLGA8B, CPQ, LMO3, HIRA, ZCCHC12, DUOX1, SLC39A10,
ARMCX2, HHEX, MUC15, LURAP1, DUSP6, NPNT, EPOR, SNX1, DCSTAMP, MGAT4C, LONRF2, ST3GAL5, ATOH8, TRAK2, ECRG4, PDE8B, SFTA3, FBXO7, ARMCX3, SNX5, SLC27A6, BMAL1, NPC2, STK32A, FOXE1,
APLP2, ATP13A4, TSHR, CPVL, SNX25, DUOXA1, LPCAT2, NAB2, TG, CLIP4, ZNF319, AFAP1L2, PPP1R21, PLPP3, PBXIP1, PTPRM, TMEM243, INPP5J, CYRIA, ITGA9, TCERG1L, TRPC5, SH3BGRL2, LIPG, ZBED2
